Organism: Homo sapiens
Source: Orphanet rare diseases and associated genes

Associated genes (1):
- CAST (calpastatin): disease-causing germline mutation(s) (loss of function), PMID:25683118

Disease: Peeling skin-leukonychia-acral punctate keratoses-cheilitis-knuckle pads syndrome
A rare genetic skin disease characterized by generalized skin peeling or superficial blisters without scarring, leukonychia, acral punctate keratoses coalescing into focal keratoderma on the weight-bearing areas, painful angular cheilitis, and knuckle pads with multiple hyperkeratotic micropapules. The skin appears dry and scaly with superficial exfoliation and underlying erythema. Histopathologic examination of affected skin areas is not specific and shows hyperkeratosis, acanthosis, and occasional intraepidermal clefting with irregular acantholysis.
Identifier: ORPHA:444138
Parent terms: is a Isolated punctate palmoplantar keratoderma; is a Inherited non-syndromic ichthyosis
